Organism: Homo sapiens
Source: miEAA, miRPathDB GO Biological process mature

microRNAs (38):
hsa-miR-101-3p, hsa-miR-124-3p, hsa-miR-125a-5p, hsa-miR-126-3p, hsa-miR-130a-3p, hsa-miR-130b-3p, hsa-miR-133b, hsa-miR-138-5p, hsa-miR-140-5p, hsa-miR-144-3p, hsa-miR-146a-5p, hsa-miR-1471, hsa-miR-148a-3p, hsa-miR-152-3p, hsa-miR-155-5p, hsa-miR-182-5p, hsa-miR-19a-3p, hsa-miR-200a-3p, hsa-miR-200b-3p, hsa-miR-200c-3p, hsa-miR-203a-3p, hsa-miR-204-5p, hsa-miR-205-5p, hsa-miR-206, hsa-miR-21-5p,
hsa-miR-211-5p, hsa-miR-218-5p, hsa-miR-223-3p, hsa-miR-27a-5p, hsa-miR-29a-3p, hsa-miR-301a-3p, hsa-miR-429, hsa-miR-451a, hsa-miR-4678, hsa-miR-495-3p, hsa-miR-6740-5p, hsa-miR-6761-3p, hsa-miR-9-5p

microRNA set: negative regulation of cell migration
